# hereditary folate malabsorption

Organism: Rattus norvegicus
Source: Rat Genome Database disease ontology annotations
Evidence codes: ISO sequence orthology

A vitamin metabolic disorder characterized by impaired intestinal folate absorption and impaired transport of folate into the central nervous system resulting in megaloblastic anemia, diarrhea, immune deficiency, infections, and neurologic deficits that has material basis in homozygous or compound heterozygous mutation in the SLC46A1 gene on chromosome 17q11.2.

Genes annotated directly (1):
- Slc46a1 (solute carrier family 46 member 1): ISO from OMIM; ISO from ClinVar PMID:17446347; ISO from CTD PMID:21346251

Identifier: DOID:0111678
Synonyms: congenital defect of folate absorption; congenital folate malabsorption; folic acid transport defect; SLC46A1-RELATED CONDITION
Parent terms: is a vitamin metabolic disorder; is a autosomal recessive disease; is a folic acid deficiency anemia; is a Malabsorption Syndromes
